# all-trans retinal binding

Organism: Mus musculus
Source: Gene Ontology annotations
Aspect: molecular function
Evidence codes: IEA electronic annotation; ISO sequence orthology; ISS sequence or structural similarity

Binding to all-trans retinal, a compound that plays an important role in the visual process in most vertebrates. All-trans retinal (trans r., visual yellow) results from the bleaching of rhodopsin by light, in which the 11-cis form is converted to the all-trans form. Retinal is one of the forms of vitamin A.

Genes annotated directly (4):
- Abca4 (ATP-binding cassette, sub-family A member 4): enables, ISS; IEA; ISO
- Cyp2w1 (cytochrome P450, family 2, subfamily w, polypeptide 1): enables, ISS; IEA; ISO
- Adh4 (alcohol dehydrogenase 4 (class II), pi polypeptide): enables, IEA; ISO
- Opn3 (opsin 3): enables, ISS; IEA; ISO

Identifier: GO:0005503
Synonyms: all-trans retinaldehyde binding; trans retinal binding; visual yellow binding
Parent terms: is a retinal binding
